Heme Biosynthetic Process (GO:0006783)
Homo sapiens, Enrichr library GO Biological Process 2026

Set type: genes annotated to a Gene Ontology biological process
Resource: http://www.geneontology.org/

Genes (24):
- ABCB10 (ATP binding cassette subfamily B member 10)
- ABCB6 (ATP binding cassette subfamily B member 6 (LAN blood group))
- ABCB7 (ATP binding cassette subfamily B member 7)
- ALAD (aminolevulinate dehydratase)
- ALAS1 (5'-aminolevulinate synthase 1)
- ALAS2 (5'-aminolevulinate synthase 2)
- ALB (albumin)
- ATP5IF1 (ATP synthase inhibitory factor subunit 1)
- COX10 (cytochrome c oxidase assembly factor heme A:farnesyltransferase COX10)
- COX15 (cytochrome c oxidase assembly factor COX15)
- CPOX (coproporphyrinogen oxidase)
- FECH (ferrochelatase)
- FLVCR1 (FLVCR choline and heme transporter 1)
- FXN (frataxin)
- HMBS (hydroxymethylbilane synthase)
- NFE2L1 (NFE2 like bZIP transcription factor 1)
- PGRMC1 (progesterone receptor membrane component 1)
- PPOX (protoporphyrinogen oxidase)
- SLC25A38 (solute carrier family 25 member 38)
- TMEM14B (transmembrane protein 14B)
- TMEM14C (transmembrane protein 14C)
- TSPO (translocator protein)
- UROD (uroporphyrinogen decarboxylase)
- UROS (uroporphyrinogen III synthase)
